Organism: Drosophila melanogaster
Source: FlyEnrichr library GO Biological Process GeneRIF Predicted zscore
Set type: genes predicted for the term from their co-expression with genes already linked to it

Genes (63):
- Acf (ATP-dependent chromatin assembly factor large subunit)
- ADD1 (ADD domain-containing protein 1)
- asp (abnormal spindle)
- Blm (Bloom syndrome helicase)
- Brca2 (BRCA2, DNA repair associated)
- Capr (Caprin)
- Cenp-C (Centromeric protein-C)
- Chd1 (Chromodomain-helicase-DNA-binding protein 1)
- chif (chiffon)
- CycA (Cyclin A)
- CycE (Cyclin E)
- dco (discs overgrown)
- del (deadlock)
- dom (domino)
- dx (deltex)
- E(bx) (Enhancer of bithorax)
- east (enhanced adult sensory threshold)
- eIF4E1 (eukaryotic translation initiation factor 4E1)
- elg1 (enhanced level of genomic instability 1)
- Fs(2)Ket (Female sterile (2) Ketel)
- G9a (G9a)
- Girdin (girdin)
- gwl (greatwall)
- H (Hairless)
- hang (hangover)
- hop (hopscotch)
- Ino80 (INO80 complex subunit)
- Jarid2 (Jumonji, AT rich interactive domain 2)
- lin (lines)
- Mi-2 (Mi-2)
- mnb (minibrain)
- msk (moleskin)
- msl-1 (male-specific lethal 1)
- Mgtor (Megator)
- mu2 (mutator 2)
- mus101 (mutagen-sensitive 101)
- nito (spenito)
- Nup153 (Nucleoporin 153kD)
- Nup154 (Nucleoporin 154kD)
- Nup358 (Nucleoporin 358kD)
- otu (ovarian tumor)
- ovo (ovo)
- Pcl (Polycomblike)
- PolD1 (DNA polymerase delta subunit 1)
- Polr2A (RNA polymerase II subunit A)
- polybromo (polybromo)
- pzg (putzig)
- Ranbp21 (Ranbp21)
- Rbf (Retinoblastoma-family protein)
- rig (rigor mortis)
- rin (rasputin)
- Sas-4 (Spindle assembly abnormal 4)
- Set8 (SET domain containing 8)
- skd (skuld)
- slpr (slipper)
- spd-2 (spindle defective 2)
- srl (spargel)
- ssp2 (short spindle 2)
- Top1 (Topoisomerase 1)
- Top2 (Topoisomerase 2)
- Tudor-SN (Tudor staphylococcal nuclease)
- woc (without children)
- yem (yemanuclein)

Gene set: centromere clustering (GO:0098653)
